reorganization of cellular membranes to establish viral sites of replication
Canis lupus familiaris, Gene Ontology annotations

A process in intracellular membranes are reorganized by viral proteins that perturb membrane integrity and can cause an extensive rearrangement of cellular membranes, forming membranous webs, which are thought to be the site of replication or certain viruses, for example the HPV virus.

Identifier: GO:0140754
Parent terms: is a symbiont-mediated perturbation of host membrane
Aspect: biological process
Evidence codes: IEA electronic annotation

Genes annotated directly (1):
- PI4KA (phosphatidylinositol 4-kinase alpha): involved in, IEA
